2-acylglycerol-3-phosphate O-acyltransferase activity (GO:0047144)
Homo sapiens, miEAA, GO Annotations indirect mature

microRNAs (187):
hsa-let-7b-5p, hsa-miR-106b-5p, hsa-miR-124-3p, hsa-miR-1273h-5p, hsa-miR-1275, hsa-miR-1306-5p, hsa-miR-130a-5p, hsa-miR-130b-3p, hsa-miR-1323, hsa-miR-1343-5p, hsa-miR-155-5p, hsa-miR-17-5p, hsa-miR-181a-5p, hsa-miR-181b-5p, hsa-miR-181c-5p, hsa-miR-181d-5p, hsa-miR-1827, hsa-miR-185-5p, hsa-miR-186-5p, hsa-miR-193a-3p, hsa-miR-193b-3p, hsa-miR-198, hsa-miR-19b-3p, hsa-miR-205-5p, hsa-miR-20a-5p,
hsa-miR-20b-5p, hsa-miR-21-5p, hsa-miR-218-5p, hsa-miR-23a-3p, hsa-miR-23b-3p, hsa-miR-23c, hsa-miR-24-3p, hsa-miR-2682-5p, hsa-miR-26b-3p, hsa-miR-26b-5p, hsa-miR-27a-3p, hsa-miR-27b-3p, hsa-miR-302c-5p, hsa-miR-3074-5p, hsa-miR-30a-5p, hsa-miR-30b-3p, hsa-miR-30b-5p, hsa-miR-30c-1-3p, hsa-miR-30c-2-3p, hsa-miR-30c-5p, hsa-miR-30d-5p, hsa-miR-30e-5p, hsa-miR-3127-3p, hsa-miR-3149, hsa-miR-3150a-3p,
hsa-miR-3175, hsa-miR-3178, hsa-miR-328-3p, hsa-miR-329-3p, hsa-miR-330-3p, hsa-miR-335-5p, hsa-miR-340-5p, hsa-miR-34b-5p, hsa-miR-3606-3p, hsa-miR-3613-3p, hsa-miR-362-3p, hsa-miR-3667-3p, hsa-miR-3679-3p, hsa-miR-3689a-3p, hsa-miR-3689a-5p, hsa-miR-3689b-3p, hsa-miR-3689b-5p, hsa-miR-3689c, hsa-miR-3689e, hsa-miR-3689f, hsa-miR-3714, hsa-miR-375-3p, hsa-miR-3910, hsa-miR-3941, hsa-miR-3977,
hsa-miR-4257, hsa-miR-4282, hsa-miR-4284, hsa-miR-4291, hsa-miR-4297, hsa-miR-4300, hsa-miR-4306, hsa-miR-4310, hsa-miR-4325, hsa-miR-4327, hsa-miR-4477a, hsa-miR-449c-5p, hsa-miR-4501, hsa-miR-4504, hsa-miR-4525, hsa-miR-4632-3p, hsa-miR-4644, hsa-miR-4665-5p, hsa-miR-4707-3p, hsa-miR-4719, hsa-miR-4720-3p, hsa-miR-4722-3p, hsa-miR-4723-5p, hsa-miR-4762-5p, hsa-miR-4783-3p,
hsa-miR-4793-3p, hsa-miR-4794, hsa-miR-4804-3p, hsa-miR-484, hsa-miR-485-5p, hsa-miR-495-3p, hsa-miR-496, hsa-miR-5010-5p, hsa-miR-5011-3p, hsa-miR-506-3p, hsa-miR-5089-5p, hsa-miR-513a-3p, hsa-miR-513b-5p, hsa-miR-513c-3p, hsa-miR-515-5p, hsa-miR-518a-5p, hsa-miR-519d-3p, hsa-miR-519d-5p, hsa-miR-519e-5p, hsa-miR-527, hsa-miR-542-3p, hsa-miR-548a-3p, hsa-miR-548ar-3p, hsa-miR-548as-3p, hsa-miR-548av-3p,
hsa-miR-548az-3p, hsa-miR-548e-3p, hsa-miR-548f-3p, hsa-miR-548o-3p, hsa-miR-552-5p, hsa-miR-5581-5p, hsa-miR-5586-3p, hsa-miR-5591-5p, hsa-miR-561-3p, hsa-miR-5688, hsa-miR-5695, hsa-miR-5698, hsa-miR-603, hsa-miR-6069, hsa-miR-6077, hsa-miR-6090, hsa-miR-615-3p, hsa-miR-625-5p, hsa-miR-6499-5p, hsa-miR-664a-5p, hsa-miR-6726-5p, hsa-miR-6727-3p, hsa-miR-6731-5p, hsa-miR-6747-3p, hsa-miR-6752-3p,
hsa-miR-6756-3p, hsa-miR-6763-5p, hsa-miR-6779-5p, hsa-miR-6780a-5p, hsa-miR-6788-5p, hsa-miR-6800-3p, hsa-miR-6817-3p, hsa-miR-6825-5p, hsa-miR-6826-3p, hsa-miR-6827-5p, hsa-miR-6835-3p, hsa-miR-6847-5p, hsa-miR-6850-3p, hsa-miR-6868-3p, hsa-miR-6870-5p, hsa-miR-6871-5p, hsa-miR-6884-5p, hsa-miR-6885-3p, hsa-miR-7-1-3p, hsa-miR-7-2-3p, hsa-miR-7-5p, hsa-miR-7108-3p, hsa-miR-7111-5p, hsa-miR-7113-3p, hsa-miR-7157-5p,
hsa-miR-7974, hsa-miR-7977, hsa-miR-8076, hsa-miR-8085, hsa-miR-8485, hsa-miR-874-5p, hsa-miR-887-5p, hsa-miR-892b, hsa-miR-920, hsa-miR-93-5p, hsa-miR-939-5p, hsa-miR-98-5p
